IMP salvage
Arabidopsis thaliana, Gene Ontology annotations

Any process which produces inosine monophosphate from derivatives of it, without de novo synthesis.

Identifier: GO:0032264
Parent terms: is a IMP biosynthetic process; is a purine ribonucleotide salvage
Aspect: biological process
Evidence codes: IBA biological aspect of ancestor; IEA electronic annotation

Genes annotated directly (2):
- HGPT (Hypoxanthine-guanine phosphoribosyltransferase): involved in, IBA; IEA
- FAC1 (AMP deaminase, putative / myoadenylate deaminase): involved in, IEA
